microRNA set: OTUD4
Species: Homo sapiens
Database: miEAA, NPInter mature

microRNAs (45):
hsa-miR-190a-5p, hsa-miR-875-3p, hsa-miR-374a-3p, hsa-miR-641, hsa-miR-135b-3p, hsa-miR-362-3p, hsa-miR-130b-3p, hsa-miR-377-3p, hsa-miR-501-3p, hsa-miR-567, hsa-miR-107, hsa-miR-3149, hsa-miR-101-3p, hsa-miR-4312, hsa-miR-1912-3p, hsa-miR-103a-2-5p, hsa-miR-26b-3p, hsa-miR-548m, hsa-miR-144-3p, hsa-miR-203a-3p, hsa-miR-181b-5p, hsa-miR-4311, hsa-miR-4282, hsa-miR-3120-3p, hsa-miR-520g-3p,
hsa-miR-183-3p, hsa-miR-361-3p, hsa-miR-548u, hsa-miR-4257, hsa-miR-643, hsa-miR-4328, hsa-miR-502-3p, hsa-miR-520h, hsa-miR-3139, hsa-miR-181c-3p, hsa-miR-708-3p, hsa-miR-4262, hsa-miR-154-3p, hsa-miR-181d-5p, hsa-miR-335-3p, hsa-miR-500b-5p, hsa-miR-301b-3p, hsa-miR-190b-5p, hsa-miR-181a-3p, hsa-miR-28-3p
